Gene list: T30-Blood-Rna Male 1W
Species: Rattus norvegicus
Database: Enrichr library MoTrPAC 2023
Set type: genes responding to endurance training in rat tissues
Resource: https://motrpac-data.org/

Up-regulated or higher (216):
Sdc3, Wdtc1, Tubb4b, Hk1, Lig4, Cul4a, Ndufb8, Slc16a10, Rsad2, Timm17b, Tshz3, Rab5c, Cux1, Echdc2, Lmna, Top1, Iqsec1, Cat, Gata1, Bola3, Ap2a2, Slc6a9, Plekhb1, Eif5, Rnf11,
Ifrd2, AABR07028795.1, Mtmr3, Ell2, C13h1orf226, Sptbn2, Igfbp1, Dhrs11, Tmem86b, Gabarapl3, Agap1, Fam89b, AABR07054370.1, Arhgef12, Trak2, Tinagl1, Marchf2, Spta1, Slc4a1, Irak1, Ppm1a, Maz, Hmbs, Gabarapl2, Aqp1,
Ppp1r13b, Bcl2l1, Gpr4, Ralbp1, Ctsb, Amfr, Acsl1, Pabpc1, Natd1, Irgc, Gclm, Sema3c, Gch1, Mmp15, Mki67, Arpp19, Map2k3, Nudt4, Ank1, Plce1, Map3k7, Arf5, Svip, Riok3, Chmp4bl1,
Tsg101, Fads2, Arhgef37, Tmcc2, Wipi1, Wdr26, Cenpb, Rexo2, Bcl2l13, Rab3il1, Bag6, Kmt5a, E2f2, Cox6a1, Wbp1, Agmo, Dmtn, Nadk2, Creg1, Cep89, Ubac1, Cep83, Hint1, Dennd5a, Cyp7a1,
Tom1l1, Ccni, Mxi1, Fn3krp, Mical2, Cibar1, Emb, Cdc34, Isca2, Sptb, Epn1, Foxo4, Pkn2, Pim1, Wasf2, Atosb, LOC100912564, Ca1, Rps6kb2, Rbm33, C2h1orf54, Lpin2, Ubqln4, Tmf1, Mast2,
Cep104, Memo1, Rnf187, Fam220a, Asns, Tmem144, Atp5f1b, Stxbp1, Cnbp, Slc25a37, AABR07049574.1, Rb1cc1, Rab6a, Hagh, Plcl2, Epb41, Tsc1, Akt2, Hbs1l, Tmem183a, Fech, Ctbp1, Usp4, AABR07028769.1, Rusf1,
Snx3, Max, Ptdss2, Gltp, Smox, Ago2, Usf3, Birc5, Gpx4, Cenpw, Mff, Cfhr4, Zfpm1, Slc25a51, Plekho1, Pttg1, Cdkn3, Urah, Rffl, Phospho1, Snca, Fis1, Ybx2, Abcb10, Cdr2,
St3gal5, Slc25a20, Tmem184a, Gda, Pip5k1b, Spr, Bmp2k, Arl2bp, Tprg1l, Dnajb6, Carhsp1, Myo1b, Ahsp, Tspyl1, Chp1, Ube2o, Tfdp2, Rmnd5a, Eef1e1, Pnpla8, Vill, Dcun1d1, Cd59b, Bcas2, Ube2s,
Tsn, Rnf5, Sik3, Rnf123, R3hdm4, Dlst, Ube2m, Vopp1, Usp15, Ptp4a2, Cpne1, Ube2r2, Iscu, Pabpc4, Specc1, Tk1

Down-regulated or lower (14):
Aadat C14h1orf146 Cd79b Cyp2c7 Dok1 Dpyd Fcnb Gnmt Hnf1b Lrtm2 Pnpla2 RT1-Ba RT1-Da S100a16
